meningitis
Saccharomyces cerevisiae S288C, Alliance of Genome Resources disease annotations

A central nervous system disease that is characterized by an inflammation of the pia-arachnoid meninges. It can be caused by growth of bacteria, fungi, or parasites within the subarachnoid space or by the growth of bacteria or viruses within the meningeal or ependymal cells.

Identifier: DOID:9471
Synonyms: meningitides; pachymeningitides; pachymeningitis
Parent terms: is a central nervous system disease; is a Inflammation
Child terms with annotated genes: bacterial meningitis (1)
Evidence codes: IEA electronic annotation

Associated genes (1):
- CTS2 (putative chitinase): marker via orthology, IEA based on Chi3l1 (Rno)
